Organism: Saccharomyces cerevisiae S288C
Source: Gene Ontology annotations
Aspect: biological process
Evidence codes: IBA biological aspect of ancestor; IDA direct assay; IMP mutant phenotype

Genes annotated directly (3):
- ANT1 (Ant1p): involved in, IBA
- SAL1 (Ca(2+)-binding ATP:ADP antiporter SAL1): involved in, IMP PMID:18485069; IBA
- PET9 (ADP/ATP carrier protein PET9): involved in, IDA PMID:8476415

Further genes annotated to more specific terms (4):
AAC1, ODC2, ODC1, AAC3

GO term: ADP transport
The directed movement of ADP, adenosine diphosphate, into, out of or within a cell, or between cells, by means of some agent such as a transporter or pore.
Identifier: GO:0015866
Parent terms: is a purine ribonucleotide transport; is a adenine nucleotide transport
Child terms with annotated genes: mitochondrial ADP transmembrane transport (5)
